Transcription factor: NR1I2 (nuclear receptor subfamily 1 group I member 2)
Species: Homo sapiens
Database: ChEA3 tissue library, lung
Content: genes co-expressed with the factor in samples of this tissue

Co-expressed genes (300):
SPATA31A1, NTF6A, PRPS1P1, OR10Z1, RP11-424I3.1, KNOP1P1, KRTAP10-3, ELOBP3, FAM149B1P1, FAM90A15, CTD-3051L14.14, KRT8P25, RP11-228G3.1, SRIP1, RP11-122C5.2, KRTAP9-4, CTD-3233P19.7, RP11-361A21.3, RP11-228O6.2, OR5K3, OR9K2, CPNE6, AC116050.1, SLC25A1P4, CTC-360J11.7,
TRIM51HP, XXBAC-BPGBPG24O18.1, RP11-321E2.2, CYP2C19, GUSBP8, RP11-10I6.2, SPATA31E3P, SOCS5P1, NATP, PTF1A, SOCS2P2, MRGPRG, MYBPC1, MUC17, PGAM1P13, ZNF877P, LRRC34P2, OR51T1, ADAM7, OR10J9P, RP11-267N12.2, GOLGA8DP, FOXN3P1, RPL17P45, NTF6G,
MOS, TBC1D28, RP11-529A4.12, HMGB1P38, MESTP2, FAM90A17, RP11-111A24.2, AKR1B1P6, C18orf63, RP11-618M23.1, GEMIN8P3, ZBED1P1, OR1E2, GARIN5B, HSPE1P19, FER1L6, FLYWCH1P1, TBC1D3P1, FEM1AP3, MYF5, OR13Z3P, KRT128P, RP11-115P21.1, OR4N3P, MTND4P19,
AC068042.1, RP11-690D19.4, IGLV3-32, OR4B1, RP1-172B20.6, USP17L22, CYP2C58P, CH507-254M2.4, CH17-128G5.1, RP11-93M12.1, SRMP1, AC118758.1, USP12PX, RP11-174E22.2, RP11-611O2.2, RP11-326K13.2, SMIM21, RP11-680E19.2, DNAJC19P8, CETN1, DCDC2C, PHB2P1, OR10D5P, BNIP5, FGFR3P5,
KRT18P1, RBMXL3, GULOP, AQP12B, RP11-49K24.9, RAD1P2, COX11P1, PRAMEF25, RP11-166N6.1, AC090505.5, RP11-510I6.3, FAM220CP, MROH4P, IL9RP2, SPATA31E2P, OR4A16, FP325317.1, CEACAM16, MGAT4D, CH17-38B12.4, IFNL4, KRTAP11-1, PDE4DIPP1, OR5AR1, CRYGB,
ISX, USP17L17, NBPF21P, SNX18P4, AMELX, MEP1A, MROH3P, YME1L1P1, SLC9A3P1, HMGB3P18, PGAM1P3, MRPS17P3, RP11-429G17.2, AC007064.29, RP4-608O15.4, REXO1L3P, TUBB4BP4, APOB, RP11-278L15.6, RP3-433G13.1, RP13-225O21.5, MARVELD2, RP11-400G3.5, TIFAB, OR5M13P,
OR9I1, RP11-467L19.6, RP11-21C4.5, TCP10L2, WASF1P1, RP11-758G22.2, UGT2B15, RAD54L2, OR1J2, CTB-14A14.1, AP1S2P1, PCNPP4, AC063979.1, DUXAP11, RPL35AP22, CYP2C9, PIGPP2, B3GALT5, KCNA6, ABCD1P3, MTCO1P52, RP11-146D12.5, KRT17P2, RP11-338L22.3, RP11-114N19.5,
CST13P, SERPINA7, UBE2Q2P10, RP11-205A8.3, MTATP6P9, CTD-3018O17.6, LYZL1, RP11-354K4.1, SNX18P27, CTAGE1, USP17L7, ONECUT2, SLC26A3, PHGR1, KCNJ1, ISCUP1, CDHR5, PRR13P7, IGKV2D-14, KRTAP27-1, SLC22A2, IYD, VWA5B1, FAM166AP7, USP49,
CT47A12, POTEB3, RBM22P1, LRRC30, ZACNP1, ZNF100, OR6B1, RP11-593F5.1, RP11-93H12.3, GOLGA8K, IFNA7, OR2A14, AF121897.4, RP11-583F24.3, IHH, RP11-457D20.2, PRLHR, PRDX3P3, MTCO2P25, AC009541.1, RP11-597A11.4, RP11-45H22.1, ERCC4, MC4R, OR4A47,
WNT3, MRPS5P4, CYP3A5, DSPP, RP11-588L15.1, SEPTIN14, AC011998.4, RPGRIP1, RP11-536C10.10, COL20A1, NEUROD1, RP11-310K10.1, RP11-789L4.1, ANKS1B, ADAM28, RP5-875H3.2, SULT1C2, RP13-228J13.9, CH507-145C22.2, CYP2C18, RP11-12A20.11, LRTM3, RP11-478B11.2, KIAA1210, NMD3,
RP11-216M21.9, REXO1L5P, RP11-375N15.1, RPL7AP33, PCK1, TEX47, DCLK3, GRIN2A, PRAP1, RP3-416J7.1, TXNDC8, TIAL1, PGBD4, RP11-1033H12.3, RP11-48L13.1, PAK3, MRM3P1, RP11-335F8.2, SCIN, MYOM3, RPS7P9, RP11-400G3.3, ADAM30, MYOG, RP11-403N16.5,
CACNG2, KLF2P4, SIGLECL1, CTD-2301A4.1, AHDC1, RP1-281H8.3, USP17L6P, DCHS2, RP11-9J18.1, ZNF402P, AKR1B1P2, RP11-440D17.2, SYT14, GPR179, TRPM4, SYN3, TTC7B, FAM8A2P, RP11-43P5.1, FNDC7, NOBOX, AC004899.3, AC073055.2, KRTAP5-9, RP11-395C17.1
